Organism: Homo sapiens
Source: miEAA, NPInter mature

microRNAs (2):
- hsa-miR-135b-5p
- hsa-miR-665

microRNA set: AREL1
